Gene list: dpp4
Organism: Homo sapiens
Source: Harmonizome dataset GeneRIF Biological Term Annotations
Set type: biological term
Association: gene-biological term associations from literature-supported statements describing functions of genes
Measurement: association by literature curation
dipeptidyl-peptidase 4. The protein encoded by this gene is identical to adenosine deaminase complexing protein-2, and to the T-cell activation antigen CD26. It is an intrinsic membrane glycoprotein and a serine exopeptidase that cleaves X-proline dipeptides from the N-terminus of polypeptides. [provided by RefSeq, Jul 2008] (NCBI Entrez Gene Database, 1803)

Genes (7):
- NOS2 (nitric oxide synthase 2)
- KLK3 (kallikrein related peptidase 3)
- CDK5RAP2 (CDK5 regulatory subunit associated protein 2)
- GCG (glucagon)
- DPP4 (dipeptidyl peptidase 4)
- CCR6 (C-C motif chemokine receptor 6)
- IGF2R (insulin like growth factor 2 receptor)
